eczema
Homo sapiens, Harmonizome dataset GAD Gene-Disease Associations

A skin disease characterized by itchy, erythematous, vesicular, weeping and crusting patches of skin. (Human Disease Ontology, DOID_2723)

Set type: disease
Association: gene-disease associations curated from genetic association studies
Measurement: genetic association by data aggregation from genome-wide association and other genetic association studies

Genes (10):
- FADS1 (fatty acid desaturase 1)
- FCER1G (Fc epsilon receptor Ig)
- IL4R (interleukin 4 receptor)
- SPINK5 (serine peptidase inhibitor Kazal type 5)
- FLG (filaggrin)
- FADS2 (fatty acid desaturase 2)
- MS4A2 (membrane spanning 4-domains A2)
- KLK7 (kallikrein related peptidase 7)
- FCER1A (Fc epsilon receptor Ia)
- IL31 (interleukin 31)
